microRNA set: hsa04144 Endocytosis
Species: Homo sapiens
Database: miEAA, miRWalk Pathways mature

microRNAs (201):
hsa-miR-652-3p, hsa-miR-125a-5p, hsa-miR-216a-5p, hsa-miR-199a-3p, hsa-miR-339-5p, hsa-miR-224-5p, hsa-miR-204-5p, hsa-miR-769-5p, hsa-miR-562, hsa-miR-589-3p, hsa-miR-139-5p, hsa-miR-449b-5p, hsa-miR-19b-1-5p, hsa-miR-103a-3p, hsa-miR-1-3p, hsa-miR-155-5p, hsa-miR-30a-5p, hsa-miR-330-3p, hsa-miR-500a-3p, hsa-miR-3929, hsa-miR-148a-3p, hsa-miR-412-3p, hsa-miR-99a-5p, hsa-miR-211-5p, hsa-miR-146b-5p,
hsa-miR-181d-5p, hsa-miR-195-5p, hsa-miR-940, hsa-miR-34c-5p, hsa-miR-296-3p, hsa-miR-181a-5p, hsa-miR-10a-5p, hsa-miR-200c-3p, hsa-miR-7-5p, hsa-miR-145-5p, hsa-miR-324-3p, hsa-miR-744-3p, hsa-miR-122-5p, hsa-miR-590-3p, hsa-miR-10b-5p, hsa-miR-197-3p, hsa-miR-766-3p, hsa-miR-149-5p, hsa-miR-25-3p, hsa-miR-320b, hsa-miR-223-3p, hsa-miR-92a-1-5p, hsa-miR-124-3p, hsa-miR-200a-3p, hsa-miR-375-3p,
hsa-miR-378a-3p, hsa-miR-505-3p, hsa-miR-99b-5p, hsa-miR-101-3p, hsa-miR-34b-3p, hsa-let-7f-5p, hsa-miR-877-3p, hsa-miR-608, hsa-miR-33a-5p, hsa-miR-18a-5p, hsa-miR-222-3p, hsa-miR-147a, hsa-miR-302b-3p, hsa-let-7e-5p, hsa-miR-150-5p, hsa-miR-542-5p, hsa-miR-24-3p, hsa-miR-328-3p, hsa-miR-374b-5p, hsa-miR-92b-3p, hsa-miR-133b, hsa-miR-196a-5p, hsa-miR-27a-3p, hsa-miR-15a-5p, hsa-miR-877-5p,
hsa-miR-374a-5p, hsa-let-7c, hsa-miR-708-5p, hsa-miR-151a-5p, hsa-miR-99a-3p, hsa-miR-34a-5p, hsa-miR-30b-5p, hsa-miR-376b-3p, hsa-miR-1303, hsa-miR-9-5p, hsa-miR-96-5p, hsa-miR-92a-3p, hsa-miR-483-3p, hsa-miR-744-5p, hsa-miR-130b-3p, hsa-miR-93-3p, hsa-miR-372-3p, hsa-miR-4326, hsa-miR-128-3p, hsa-miR-941, hsa-miR-130b-5p, hsa-miR-125b-5p, hsa-miR-210-3p, hsa-miR-373-3p, hsa-miR-181b-5p,
hsa-let-7d-5p, hsa-miR-376a-3p, hsa-miR-192-5p, hsa-miR-26a-5p, hsa-let-7c-5p, hsa-miR-324-5p, hsa-miR-1296-5p, hsa-miR-138-5p, hsa-miR-29c-3p, hsa-miR-1914-5p, hsa-miR-595, hsa-miR-148b-3p, hsa-miR-100-5p, hsa-miR-20a-5p, hsa-miR-17-5p, hsa-miR-193b-3p, hsa-miR-30d-5p, hsa-miR-615-3p, hsa-miR-760, hsa-miR-146a-5p, hsa-miR-340-5p, hsa-miR-133a-3p, hsa-miR-302d-3p, hsa-miR-130a-3p, hsa-miR-137-3p,
hsa-miR-19a-3p, hsa-miR-424-5p, hsa-miR-320a-3p, hsa-miR-1260b, hsa-miR-504-5p, hsa-miR-200b-3p, hsa-miR-132-3p, hsa-miR-142-3p, hsa-miR-215-5p, hsa-miR-18b-5p, hsa-miR-301b-3p, hsa-miR-15b-5p, hsa-miR-335-5p, hsa-miR-331-3p, hsa-miR-185-5p, hsa-miR-423-3p, hsa-miR-218-5p, hsa-miR-143-3p, hsa-miR-590-5p, hsa-miR-140-3p, hsa-miR-449a, hsa-miR-378a-5p, hsa-miR-26b-5p, hsa-miR-19b-3p, hsa-miR-182-5p,
hsa-miR-330-5p, hsa-miR-361-5p, hsa-miR-205-5p, hsa-miR-16-5p, hsa-miR-532-3p, hsa-miR-181c-5p, hsa-miR-29a-3p, hsa-miR-376c-3p, hsa-miR-1225-3p, hsa-miR-497-5p, hsa-miR-140-5p, hsa-miR-18a-3p, hsa-miR-23a-3p, hsa-let-7a-5p, hsa-miR-106b-5p, hsa-miR-206, hsa-miR-1226-3p, hsa-miR-455-3p, hsa-miR-26b-3p, hsa-miR-326, hsa-miR-194-5p, hsa-miR-383-5p, hsa-miR-23b-3p, hsa-miR-503-5p, hsa-miR-1229-3p,
hsa-miR-605-5p, hsa-miR-3928-3p, hsa-miR-221-3p, hsa-miR-425-3p, hsa-miR-376a-5p, hsa-miR-22-3p, hsa-miR-423-5p, hsa-miR-505-5p, hsa-miR-769-3p, hsa-miR-421, hsa-miR-20b-5p, hsa-miR-186-5p, hsa-miR-152-3p, hsa-miR-34b-5p, hsa-miR-98-5p, hsa-miR-296-5p, hsa-miR-484, hsa-miR-30c-2-3p, hsa-miR-32-5p, hsa-miR-93-5p, hsa-miR-29b-3p, hsa-miR-31-5p, hsa-miR-21-5p, hsa-miR-30c-5p, hsa-miR-183-5p,
hsa-let-7b-5p
